Organism: Drosophila melanogaster
Source: Alliance of Genome Resources curated wild-type expression

Genes expressed here (15):
- mey (morpheyus): (embryonic stage 11, RNA in situ); (embryonic stage 12, RNA in situ)
- Sarm (Sterile alpha and Armadillo motif): (embryonic stage 12, RNA in situ); (embryonic stage 11, RNA in situ)
- knrl (knirps-like): (embryonic stage 10, RNA in situ) PMID:11118880
- bab2 (bric a brac 2): (embryonic stage 12, RNA in situ); (embryonic stage 10, RNA in situ); 2 more
- dmrt99B (doublesex-Mab related 99B): (embryonic stage 11, RNA in situ); (embryonic stage 12, RNA in situ)
- mav (maverick): (embryonic stage 12, RNA in situ) PMID:10906462
- ab (abrupt): (embryonic stage 10, in situ reporter) PMID:7884047
- Syp (Syncrip): (embryonic stage 12, RNA in situ); (embryonic stage 10, RNA in situ); 2 more
- nyo (nyobe): (embryonic stage 12, RNA in situ); (embryonic stage 11, RNA in situ)
- CG16959 (uncharacterized protein): (embryonic stage 12, RNA in situ); (embryonic stage 11, RNA in situ)
- croc (crocodile): (embryonic stage 12, RNA in situ); (embryonic stage 11, RNA in situ)
- lqfR (liquid facets-Related): (embryonic stage 11, RNA in situ); (embryonic stage 12, RNA in situ)
- kni (knirps): (embryonic stage 10, RNA in situ) PMID:11118880
- GlcAT-I (Glucuronyltransferase I): (embryonic stage 9, RNA in situ); (embryonic stage 12, RNA in situ); 2 more
- Poxm (Pox meso): (embryonic stage 12, RNA in situ); (embryonic stage 9, RNA in situ); 2 more

Structure: esophagus primordium
A(n) primordium that develops into some esophagus. It develops from some esophagus anlage.
Identifier: FBbt:00005507
Synonyms: oesophagus primordium
Parent terms: is a developing embryonic structure; is a primordium; is a anterior ectoderm derivative; part of early stomodeal invagination; part of stomodeum; part of late stomodeal invagination; part of foregut primordium
